# congenital nongoitrous hypothyroidism 2

Organism: Mus musculus
Source: Alliance of Genome Resources disease annotations
Evidence codes: IEA electronic annotation

A congenital hypothyroidism that has material basis in heterozygous mutation in the PAX8 gene on chromosome 2q13.

Associated genes (1):
- Pax8 (paired box 8): implicated via orthology, IEA based on PAX8 (Hsa)

Identifier: DOID:0070124
Synonyms: athyreotic hypothyroidism; CHNG2; congenital hypothyroidism due to thyroid dysgenesis; congenital hypothyroidism due to thyroid dysgenesis or hypoplasia
Parent terms: is a autosomal dominant disease; is a thyroid malformation; is a Congenital Nongoitrous Hypothyroidism
